# regulation of centriole replication

Organism: Sus scrofa
Source: Gene Ontology annotations
Aspect: biological process
Evidence codes: IBA biological aspect of ancestor; IEA electronic annotation

Any process that modulates the frequency, rate or extent of the formation of a daughter centriole of an existing centriole.

Genes annotated directly (8):
- ALMS1 (ALMS1 centrosome and basal body associated protein): involved in, IBA
- C14H10orf90 (chromosome 14 C10orf90 homolog): involved in, IBA
- CEP295 (centrosomal protein 295): involved in, IBA
- CEP76 (centrosomal protein 76): involved in, IBA; IEA
- CPAP (centrosome assembly and centriole elongation protein): involved in, IEA
- NPM1 (nucleophosmin 1): involved in, IEA
- SPICE1 (spindle and centriole associated protein 1): involved in, IBA; IEA
- STIL (STIL centriolar assembly protein): involved in, IEA

Further genes annotated to more specific terms (12):
CCDC15, CDK5RAP2, CEP120, KAT2A, KAT2B, NUP62, POC1B, PPP1R35, RBM14, SASS6, SAXO6, VPS4B

Identifier: GO:0046599
Parent terms: is a regulation of centrosome duplication; is a regulation of organelle assembly
Regulates: regulates centriole replication
Child terms with annotated genes: negative regulation of centriole replication (5); positive regulation of centriole replication (10)
